Gene list: polyradiculoneuropathy, chronic inflammatory demyelinating
Species: Homo sapiens
Database: Harmonizome dataset GAD Gene-Disease Associations
Set type: disease
Association: gene-disease associations curated from genetic association studies
Measurement: genetic association by data aggregation from genome-wide association and other genetic association studies

Genes (9):
BDNF, CLEC10A, CNTN2, CTLA4, KIF1B, NRG3, SH2D2A, TAPBP, TDP2
